# DG(18:3(9Z,12Z,15Z)/16:0/0:0)

Organism: Homo sapiens
Source: Harmonizome dataset HMDB Metabolites of Enzymes
Set type: metabolite
Association: protein-metabolite associations by manual literature curation
Measurement: association by literature curation

Genes (120):
- DGKZ (diacylglycerol kinase zeta)
- DEF8 (differentially expressed in FDCP 8 homolog)
- LIPE (lipase E, hormone sensitive type)
- CHN2 (chimerin 2)
- PLCG1 (phospholipase C gamma 1)
- ROCK2 (Rho associated coiled-coil containing protein kinase 2)
- PLCB2 (phospholipase C beta 2)
- CDS2 (CDP-diacylglycerol synthase 2)
- CIT (citron rho-interacting serine/threonine kinase)
- PRKCE (protein kinase C epsilon)
- GAL3ST1 (galactose-3-O-sulfotransferase 1)
- ARHGAP45 (Rho GTPase activating protein 45)
- TRPC6 (transient receptor potential cation channel subfamily C member 6)
- TRPC7 (transient receptor potential cation channel subfamily C member 7)
- DAGLA (diacylglycerol lipase alpha)
- MOGAT2 (monoacylglycerol O-acyltransferase 2)
- UNC13C (unc-13 homolog C)
- PNLIPRP1 (pancreatic lipase related protein 1)
- CDC42BPG (CDC42 binding protein kinase gamma)
- LIPC (lipase C, hepatic type)
- STAC2 (SH3 and cysteine rich domain 2)
- PLCB3 (phospholipase C beta 3)
- PRKCG (protein kinase C gamma)
- PDZD8 (PDZ domain containing 8)
- DGKE (diacylglycerol kinase epsilon)
- SGMS1 (sphingomyelin synthase 1)
- AKAP13 (A-kinase anchoring protein 13)
- PRKCI (protein kinase C iota)
- PRKD2 (protein kinase D2)
- PLEKHM1 (pleckstrin homology and RUN domain containing M1)
- DGKG (diacylglycerol kinase gamma)
- AGK (acylglycerol kinase)
- DGKA (diacylglycerol kinase alpha)
- PNLIP (pancreatic lipase)
- MYO9A (myosin IXA)
- BRAF (B-Raf proto-oncogene, serine/threonine kinase)
- PRKD3 (protein kinase D3)
- MOGAT1 (monoacylglycerol O-acyltransferase 1)
- CHPT1 (choline phosphotransferase 1)
- PLCD1 (phospholipase C delta 1)
- MOGAT3 (monoacylglycerol O-acyltransferase 3)
- MYO9B (myosin IXB)
- RAPGEF2 (Rap guanine nucleotide exchange factor 2)
- PRKCH (protein kinase C eta)
- PNLIPRP2 (pancreatic lipase related protein 2 (gene/pseudogene))
- PNLIPRP3 (pancreatic lipase related protein 3)
- PLCZ1 (phospholipase C zeta 1)
- PLPP2 (phospholipid phosphatase 2)
- DGAT2 (diacylglycerol O-acyltransferase 2)
- PRKCQ (protein kinase C theta)
- PRKCZ (protein kinase C zeta)
- DGAT2L6 (diacylglycerol O-acyltransferase 2 like 6)
- DGKQ (diacylglycerol kinase theta)
- LPL (lipoprotein lipase)
- PLCG2 (phospholipase C gamma 2)
- STAC3 (SH3 and cysteine rich domain 3)
- ARAF (A-Raf proto-oncogene, serine/threonine kinase)
- VAV3 (vav guanine nucleotide exchange factor 3)
- RACGAP1 (Rac GTPase activating protein 1)
- TNS2 (tensin 2)
- PLCB1 (phospholipase C beta 1)
- PRKCB (protein kinase C beta)
- UNC13A (unc-13 homolog A)
- CDS1 (CDP-diacylglycerol synthase 1)
- RAF1 (Raf-1 proto-oncogene, serine/threonine kinase)
- LIPF (lipase F, gastric type)
- VAV2 (vav guanine nucleotide exchange factor 2)
- ARHGEF28 (Rho guanine nucleotide exchange factor 28)
- PLCH1 (phospholipase C eta 1)
- PLCH2 (phospholipase C eta 2)
- PRKD1 (protein kinase D1)
- RASSF1 (Ras association domain family member 1)
- PGS1 (phosphatidylglycerophosphate synthase 1)
- RASGRP4 (RAS guanyl releasing protein 4)
- DGKK (diacylglycerol kinase kappa)
- CDC42BPB (CDC42 binding protein kinase beta)
- STAC (SH3 and cysteine rich domain)
- DGKH (diacylglycerol kinase eta)
- CEL (carboxyl ester lipase)
- PCYT1A (phosphate cytidylyltransferase 1A, choline)
- PLPP1 (phospholipid phosphatase 1)
- PRKCA (protein kinase C alpha)
- CDC42BPA (CDC42 binding protein kinase alpha)
- GMIP (GEM interacting protein)
- PLCE1 (phospholipase C epsilon 1)
- PLEKHM3 (pleckstrin homology domain containing M3)
- AWAT1 (acyl-CoA wax alcohol acyltransferase 1)
- UNC13B (unc-13 homolog B)
- PLCD3 (phospholipase C delta 3)
- TRPC3 (transient receptor potential cation channel subfamily C member 3)
- PNPLA3 (patatin like domain 3, 1-acylglycerol-3-phosphate O-acyltransferase)
- PNPLA4 (patatin like domain 4, phospholipase and triacylglycerol lipase)
- KSR1 (kinase suppressor of ras 1)
- PLCB4 (phospholipase C beta 4)
- PNPLA2 (patatin like domain 2, triacylglycerol lipase)
- PLEKHM1P1 (pleckstrin homology and RUN domain containing M1 pseudogene 1)
- DAGLB (diacylglycerol lipase beta)
- CDIPT (CDP-diacylglycerol--inositol 3-phosphatidyltransferase)
- ARHGAP29 (Rho GTPase activating protein 29)
- SGMS2 (sphingomyelin synthase 2)
- PLCD4 (phospholipase C delta 4)
- RASGRP3 (RAS guanyl releasing protein 3)
- PLPP3 (phospholipid phosphatase 3)
- DGAT1 (diacylglycerol O-acyltransferase 1)
- RASGRP1 (RAS guanyl releasing protein 1)
- DGKB (diacylglycerol kinase beta)
- LIPG (lipase G, endothelial type)
- PITPNM1 (phosphatidylinositol transfer protein membrane associated 1)
- KSR2 (kinase suppressor of ras 2)
- ARHGEF2 (Rho/Rac guanine nucleotide exchange factor 2)
- SNTG1 (syntrophin gamma 1)
- VAV1 (vav guanine nucleotide exchange factor 1)
- PRKCD (protein kinase C delta)
- DGKI (diacylglycerol kinase iota)
- ROCK1 (Rho associated coiled-coil containing protein kinase 1)
- RASGRP2 (RAS guanyl releasing protein 2)
- AWAT2 (acyl-CoA wax alcohol acyltransferase 2)
- RASSF5 (Ras association domain family member 5)
- CHN1 (chimerin 1)
- DGKD (diacylglycerol kinase delta)

Link: http://www.hmdb.ca/metabolites/HMDB07301
